GO term: protein-glutamine glutaminase activity
Species: Mus musculus
Database: Gene Ontology annotations
Description: Catalysis of the reaction: L-glutaminyl-[protein] + H2O = L-glutamyl-[protein] + NH4+.
Identifier: GO:0050568
Parent terms: is a hydrolase activity, acting on carbon-nitrogen (but not peptide) bonds, in linear amides; is a catalytic activity, acting on a protein
Aspect: molecular function
Evidence codes: IEA electronic annotation; ISO sequence orthology; ISS sequence or structural similarity

Genes annotated directly (1):
- Tgm2 (transglutaminase 2, C polypeptide): enables, IEA; ISS; ISO
